Compound: ML192
Species: Homo sapiens
Database: Probes & Drugs

Targets (6):
- ALDH1A1 (aldehyde dehydrogenase 1 family member A1): biochemical pActivity 4.4
- GPR55 (G protein-coupled receptor 55): biochemical pActivity 6.15; cellular pActivity 5.41
- HPGD (15-hydroxyprostaglandin dehydrogenase): biochemical pActivity 4.8
- LMNA (lamin A/C): biochemical pActivity 4.65
- MAPK1 (mitogen-activated protein kinase 1): biochemical pActivity 4.65
- TGR: biochemical pActivity 4.35
